Transcription factor: NAC010 (AT1G28470) (part 5 of 5)
Species: Arabidopsis thaliana
Database: AGRIS AtRegNet

DAP-seq targets, PMID 27203113, continued:
DMR6, DMS3, DND1, DOF1, DOF2, DOF4.3, DOF4.7, DOF6, DOGT1, DOT2, DOT5, DOX1, DPA4, DPB, DPBF2, DPE1, DPE2, DRB2, DREB19, DREB26, DREB2A, DRG1, DRH1, DRIP2, DRL1,
DRM1, DRM2, DRNL, DRP4A, DRP4C, DRP4D, DRP5A, DRT101, DSEL, DSS1(I), DTA2, DTX1, DTX35, DUF2, DUF7, DUO3, DUR3, DUT1, DWA1, DWA3, DWF4, DXPS1, DYL1, DYT1, DYW1,
E12A11, E13L3, E2F3, EB1a, EB1C, EBF1, EBS, EBS1, EBS3, EBS5, EC1.2, EC1.3, EC1.4, EC1.5, ECA2, ECB2, ECH2, ECP63, ECS1, ECT6, ECT7, EDA10, EDA12, EDA16, EDA18,
EDA2, EDA24, EDA25, EDA30, EDA31, EDA36, EDA41, EDA5, EDA6, EDA7, EDA8, EDD1, EDF3, EDL1, EDL2, EDM2, EDR1, EDS1, EDS16, EER4, EFE, EFS, EGL3, EGY1, EGY2,
EHD2, EICBP.B, EIF2 ALPHA, EIF2 GAMMA, EIF3A, EIF3C, EIF3E, EIF3G1, EIF4A-2, EIF4A-III, EIF4B2, eIF4E3, EIF4G, eIF6B, EIL2, EIN2, EIN4, EIP9, ELC-Like, ELF3, ELF4-L1, ELF5, ELF5A-1, ELF5A-3, ELF7,
ELI3-1, ELI3-2, ELM1, ELP, ELP1, ELP6, EM1, EMB1006, EMB1025, emb1027, EMB1030, EMB1075, emb1138, emb1187, emb1211, EMB1241, emb1273, EMB1290, emb1345, emb1379, emb1381, emb1417, emb1441, EMB1467, emb1507,
emb1644, EMB1674, EMB1687, EMB1691, EMB175, EMB1923, emb1967, EMB1968, emb1974, emb1997, emb2076, emb2170, emb2191, emb2204, EMB2217, EMB2271, EMB2279, emb2386, emb2394, emb2410, emb2411, EMB2423, emb2444, emb2458, EMB2654,
EMB2730, emb2731, emb2734, emb2737, emb2738, emb2742, EMB2744, EMB2752, EMB2753, EMB2756, EMB2758, EMB2762, EMB2766, EMB2771, EMB2785, EMB2786, EMB2788, EMB2813, EMB2816, EMB2820, EMB3003, EMB3012, EMB3120, EMB3123, EMB3135,
EMB3136, EMB3137, EMB93, EMB976, EME1A, EME1B, EMF1, EML4, EMS1, ENDO3, ENDO5, ENH1, ENOC, ENODL14, ENODL16, ENODL20, ENODL3, ENODL4, ENODL5, ENODL8, ENODL9, EOL1, EOL2, EP1, EPC1,
EPR1, EPS1, ERA1, ERCC1, ERD1, ERD10, ERD14, ERD2, ERD2B, ERD3, ERD5, ERD7, ERD9, ERDL6, ERF104, ERF12, ERF14, ERF15, ERF3, ERF4, ERF53, ERF6, ERF7, ERF73, ERF8,
ERG28, ERH3, ERL1, ERL2, ERO1, ERO2, Erv1, ESE3, ESL1, ESM1, ESP, ESP1, ET2, ETC1, ETFBETA, ETFQO, ETP2, ETR1, ETR2, ETT, EX1, EXL2, EXL6, EXL7, EXLA1,
EXLA3, EXLB1, EXO70A2, EXO70B1, EXO70B2, EXO70C1, EXO70C2, EXO70D1, EXO70D2, EXO70D3, EXO70E1, EXO70G2, EXO70H1, EXO70H3, EXO70H4, EXO70H5, EXO70H8, EXPA1, EXPA10, EXPA11, EXPA12, EXPA14, EXPA15, EXPA17, EXPA19,
EXPA2, EXPA4, EXPA5, EXPA6, EXPA9, EXPB1, EXPB3, EXPB4, EXPB6, EXT-like, EXT13, EXT4, F8H, FAB1, FAB1B, FAB1D, FAC19, FACE2, FACT, FAD2, FAD3, FAD8, FAF1, FAF2, FAF3,
FAF4, FANCM, FAP1, FAR1, FAR4, FAR5, FAR6, FAR8, FAS4, FASS, FATB, FBA2, FBA4, FBA5, FBA6, FBA8, FBD1, FBH1, FBH2, FBH4, FBR12, FBS1, FBS2, FBS3, FC1,
FD, FD1, FDH, FDM3, FDM4, FED A, FEI1, FER2, FER3, Fes1A, Fes1B, FEY, FEZ, FH3, FH4, Fh5, FHL, FHY1, FHY3, FIB4, FIE, FIP2, FKBP12, FKBP13, FKBP53,
FKF1, FLA1, FLA11, FLA12, FLA14, FLA17, FLA21, FLA6, FLA7, FLA8, FLA9, FLD, FLK, FLN2, FLP1, FLR1, FLS1, FLS2, FLS5, FMA, FMO, FMO GS-OX4, FMO GS-OX5, FOA1, FP3,
FPS2, FQR1, FRA1, FRA3, FRA8, FRB1, FRD3, FRL1, FRO1, FRO2, FRO3, FRO4, FRO5, FRO7, FRO8, FRS10, FRS3, FRS4, FRU, FRUCT5, FTIP1, FTRA1, FTSH1, ftsh10, FTSH11,
FTSH12, FTSH6, FU, FUC95A, FUM1, FUM2, FUR1, FUS12, FUS3, FUS5, FUS9, FUT11, FUT2, FUT4, FUT5, FUT6, FUT8, FXG1, FY, FYD, FYPP1, FYPP3, FZL, FZR2, G-TMT,
G1, G18F, G2484-1, G3Pp1, G3Pp2, G3Pp3, G3Pp4, G4, G6PD1, GA1, GA2, GA20OX1, GA20OX4, GA2OX4, GA2OX5, GA2OX6, GA3, GA3OX1, GA3OX2, GA3OX3, GA3OX4, GAD5, GAE1, GAE3, GAE6,
GAI, GALS1, GALS2, GALS3, GAMMA CA3, GAMMA-TIP, GAMT1, GAPA, GAPB, GAPC2, GASA2, GASA6, GATA1, GATA16, GATA19, GATA2, GATA20, GATA23, GATA27, GATA29, GATA5, GATA6, GATA7, GATA9, GATB,
GATL10, GATL3, GATL5, GAUT11, GAUT12, GAUT14, GAUT2, GAUT6, GBF1, GBF3, GBF6, GC1, GC2, GC4, GCL2, GCP2, GCP4, GCT, GDAP1, GDC1, GDH1, GDH3, GDI, GDI1, GDPD2,
GDPD3, GDU3, GDU5, GEA6, GEK1, GER1, GER3, GEX1, GEX3, GGH3, GGP1, GGP3, GGPS2, GGT2, GGT3, GH3.1, GH3.17, GH9B10, GH9B11, GH9B12, GH9B13, GH9B16, GH9B17, GH9B5, GH9B6,
GH9B9, GH9C2, GH9C3, GHR1, GHS1, GI, GID1B, GIF2, GIK, GIP1, GIS, GL2, GL22, GL3, GlcNAc1pUT1, GlcNAc1pUT2, GLDH, GLDP1, GLE1, GLIP3, GLIP6, GLK2, GLL22, GLN1.3, GLN1;4,
GLN1;5, GLP10, GLP4, GLP6, GLP9, GLR1.1, GLR1.3, GLR2.3, GLR2.4, GLR2.7, GLR2.8, GLR2.9, GLTP1, GLTP3, GLU1, GLU2, GLX2-4, GLY1, GLY3, GLYI8, GMI1, GN, GNA1, GNL1, GNL2,
GOA, GolS1, GolS10, GolS4, GONST2, GONST4, GOS11, GOX1, GOX2, GOX3, GP ALPHA 1, GPAT1, GPAT2, GPAT3, GPAT4, GPAT5, GPAT6, GPAT7, GPAT8, GPCR, GPDHp, GPK1, GPP1, GPT2, GPX2,
GPX5, GR, GR-RBP1, GR1, GRF1, GRF12, GRF3, GRF4, GRF6, GRF7, GRF8, GRF9, GRI, GRL, GRP14, GRP17, GRP19, GRP2B, GRP3S, GRP5, GRP9, GRV2, GRXC1, GRXC2, GrxC5,
GRXS13, GS1, GSL03, GSL09, GSL10, GSL11, GSL12, GSNAP, GSO1, GSO2, GSR2, GSTF12, GSTF14, GSTF4, GSTF7, GSTF9, GSTL3, GSTU1, GSTU10, GSTU12, GSTU14, GSTU18, GSTU2, GSTU21, GSTU22,
GSTU23, GSTU24, GSTU25, GSTU4, GSTU7, GSTU8, GSTZ1, GSTZ2, GT13, GT2, GTE2, GTE6, GTE7, GTE8, GTG2, GTR1, GulLO1, GulLO3, GulLO6, GulLO7, GUN5, GUS1, GUS2, GUT1, GUT15,
GXM2, GXM3, GXMT1, GYRB2, GYRB3, HA1, HA11, HA2, HA4, HA5, HA6, HA7, HA8, HA9, HAC1, HAC12, HAC2, HAC4, HAF01, HAF2, HAI1, HAI2, HAI3, HAK5, HAM1,
HAM2, HAOX1, HAP13, HAT1, HAT14, HAT2, HAT22, HB-1, HB-12, HB-2, HB-3, HB-7, HB-8, HB16, HB17, HB18, HB2, HB21, HB22, HB23, HB25, HB26, HB27, HB30, HB31,
HB33, HB34, HB4, HB40, HB51, HB52, HB6, HBI1, HBT, HCA2, HCAR, HCC1, HCC2, HCD1, HCF106, HCF136, HCF152, HCF173, HCF208, HCF244, HCS2, HD2C, HDA05, HDA08, HDA18,
HDA2, HDA6, HDA9, HDG1, HDG11, HDG4, HDG7, HDK, HEC1, HEC2, HEMA2, HEMA3, HEMB1, hemb2, HEMD, hemf2, HEMG2, HEN1, HEN2, HEN4, HEXO2, HEXO3, HHP1, HHP3, HINT4,
HIPL2, HIPP20, HIPP25, HIPP27, HIR1, HIR2, HIS1-3, HIT1, HK1, HK2, HK5, HKL1, HKL3, HKT1, HL, HLECRK, HLL, HLS1, HMA2, HMA3, HMA4, HMG, HMG1, HMGB1, HMGB3,
HMGB5, HMGB6, HMGS, HMT-1, HMT3, HO3, HO4, HOG1, HOL2, HOL3, HON4, Hop1, Hop3, HOS15, HOS3-1, HPL1, HPT1, HPY2, HR1, HR2, HR3, HR4, HRGP1, HRS1, HS1,
HSBP, HSC70-1, HSD5, HSF4, HSFA6A, HSFA9, HSFB2A, HSFB4, HSL1, HSP1, HSP101, HSP17.4, Hsp70-2, Hsp70b, HSP70T-2, Hsp81.4, HSP90.1, HSP93-III, HT1, HTA12, HTA2, HTA7, HTH, HUB1, HUB2,
HVA22A, HVA22B, HVA22D, HVA22G, HVA22J, HWS, HXK3, HY5, HYR1, IAA1, IAA10, IAA11, IAA14, IAA15, IAA18, IAA19, IAA2, IAA20, IAA29, IAA30, IAA31, IAA32, IAA33, IAA34, IAA5,
IAA8, IAA9, IAGLU, IAMT1, IAR3, IAR4, IBH1, IBR1, IBR10, IBR5, ICE1, ICK1, ICK3, ICK5, ICK6, ICME-LIKE2, ICR1, ICS2, IDA, IDD1, IDD12, IDD14, IDD16, IDD4, IDD5,
IDH-V, IDH-VI, IDL3, IDL5, IGMT1, IGMT4, IGMT5, IKU2, ILA, ILL5, ILL6, ILP1, ILR1, ILR2, ILR3, IMD1, IMD3, IMPA-1, IMPA-2, IMPA-5, IMPA-7, IMPA-8, IMPL1, IMS1, IMS2,
IND, INDH, ING1, INP1, INT2, INT3, IOS1, IP5PII, IPP2, IPT1, IPT7, IQD1, IQD10, IQD12, IQD13, iqd15, iqd17, IQD18, IQD19, iqd2, IQD22, IQD23, IQD24, IQD25, IQD26,
IQD30, iqd32, Iqd4, IQD6, iqd9, IRE, IRE1-1, IREG2, IRT2, IRT3, IRX12, IRX14, IRX14-L, IRX15, IRX3, IRX6, IRX9, IRX9-L, ISA1, ISPF, ISU1, ISU2, ITPK1, IVD, J11,
J20, J8, JAC1, JAG, JAL22, JAL23, JAL34, JAZ1, JAZ5, JAZ6, JAZ7, JAZ8, JLO, JMJ14, JMJD5, JOSL, JP630, JR1, JRG21, KAB1, KAC1, KAC2, KAK, KAN, KAN2,
KAO2, KAS III, KAT2, KAT3, KAT5, KCO1, KCO2, KCO6, KCR2, KCS1, KCS11, KCS16, KCS17, KCS19, KCS21, KCS3, KCS5, KCS6, KCS8, KDTA, KEA2, KEA4, KEA5, KEG, KEU,
KICP-02, KIN1, KIN10, Kin3, KINESIN-12B, KINESIN-13A, KING1, KLCR1, KLCR2, KLCR3, KMS1, KMS2, KNAT1, KNAT2, KNAT3, KNAT4, KNAT6, KNU, KOR2, KP1, KPHMT1, KPL, KRP2, KRP6, KT1,
KT2/3, KT5, KTF1, KTI1, KUP5, KUP6, LAC12, LAC16, LAC3, LAC5, LAC7, LAC8, LACS2, LACS8, LAF1, LAG13, LAP3, LAP6, LARP1a, LARP6a, LARP6c, LAS, LAS1, LATE, LAX1,
LAZ5, LBA1, LBD1, LBD10, LBD11, LBD13, LBD14, LBD15, LBD18, LBD20, LBD21, LBD24, LBD25, LBD27, LBD37, LBD38, LBD41, LBD42, LBD7, LBO1, LCB1, LCD, LCR10, LCR11, LCR15,
LCR19, LCR2, LCR29, LCR31, LCR32, LCR34, LCR44, LCR49, LCR56, LCR60, LCR66, LCR67, LCR76, LCR83, LCV2, LCV3, LDA, LDL2, LEA, LEA14, LEC2, LECRKA4.1, LECRKA4.2, LEJ1, LEJ2,
LEP, LEW3, LFR, LFY, LGO, LGT5, LGT8, LHB1B1, LHB1B2, LHCA3, LHCA4, LHCB2.2, LHCB2.3, LHCB3, LHCB4.3, LHCB5, LHT2, LHT7, LHY, LIF2, LIG1, LIG6, LigB, LIL3:1, LIL3:2,
LIN2, LINC3, LINC4, LLG1, LNG2, LOG2, LOG3, LOG5, LOG8, LOH1, LOH2, LON2, LON3, LON4, LOS4, LOV1, LOX1, LOX2, LOX3, LOX5, LOX6, LPA19, LPAT3, LPD1, LPLAT1,
LPLAT2, LPP3, LPP4, LPPepsilon1, LPPepsilon2, LPPgamma, LPR1, LPR2, LpxA, LpxB, LQY1, LRB3, LRE, LrgB, LRL1, LRL3, LRR XI-23, LRX1, LSD1, LSH10, LSH4, LSH6, LSM3A, LSMT-L, LSP1,
LST8-2, LTA2, LTA3, LTI65, LTI78, LTP, LTP12, LTP2, LTP4, LTP5, LTP6, LTPG2, LUG, LUH, LUL2, LUL3, LUL4, LUP1, LURP1, LUT1, LYC, LYK3, LYK4, LYM2, LZF1,
M17, MAA3, MAB1, MAC5C, MAF4, MAK10, MAKR2, MAKR3, MAKR4, MAKR6, MAMI, maMYB, MAP18, MAP1D, MAP65-1, MAP65-5, MAP65-8, MAP65-9, MAPKKK14, MAPKKK15, MAPKKK16, MAPKKK17, MAPKKK18, MAPKKK20, MAPKKK5,
MAPKKK6, MAPKKK7, MAPKKK9, MAT3, MBD02, MBD1, MBD11, MBD3, MBD7, MBD8, MBD9, MBF1A, MBF1C, MBP1, MBR1, MC2, MC3, MC5, MC6, MC8, MC9, MCA1, MCA2, MCC1, MCCA,
MCM10, MCM2, MCM5, MCT1, MDAR1, MDAR6, MDH, MDHAR, MDP40, MEB1, MED19A, MED9, MEE13, MEE16, MEE18, MEE20, MEE22, MEE23, MEE26, MEE27, MEE29, MEE32, MEE45, MEE49, MEE55,
MEE60, MEE62, MEE66, MEE8, MEE9, MEF18, MEF20, MEK1, MEKK1, MEKK3, MEMB11, MEMB12, MES1, MES10, MES11, MES12, MES13, MES16, MES17, MES19, MES6, MES7, MES9, MET18, MFDX2,
Mfl1, MGD2, MGH3, MGL, MGP, MGP4, MGT4, MGT5, MGT7, MHK, MIA40, MIF1, MIF3, MIM, MIND, MIOX1, MIOX2, MIOX4, MIOX5, MIPS1, MIPS2, MIR156h, MIR157d, MIR160a, MIR160c,
MIR162b, MIR164c, MIR165b, MIR166e, MIR166f, MIR167c, MIR168b, MIR169b, MIR169f, MIR169h, MIR171c, MIR172d, MIR173, MIR2111b, MIR393b, MIR394a, MIR395c, MIR395e, MIR395f, MIR397a, MIR399a, MIR399c, MIR405d, MIR406, MIR414,
MIR416, MIR417, MIR447a, MIR447b, MIR472, MIR771, MIR776, MIR777, MIR778, MIR779, MIR822, MIR823, MIR827, MIR828, MIR829, MIR831, MIR835, MIR837, MIR839, MIR845a, MIR850, MIR853, MIR858a, MIR860, MIR863,
MIR864, MIR865, MIR866, MIR868, MIZ1, MK, MKK10, MKK3, MKK7, MKK8, MKK9, ML4, MLO10, MLO13, MLO14, MLO15, MLO2, MLO3, MLO6, MLO9, MLP-300B, MLP165, MLP168, MLP28, MLP329,
mMDH2, MMP, MMZ2, MNP, MNS1, MNS3, MO1, MOL1, MOP10, MOR1, MORF4, MORF6, MOS14, MOS2, MOS4, MOS6, MP, MPK1, MPK10, MPK11, MPK12, MPK19, MPK5, MPK7, MPL1,
MRH1, MRH2, MRH6, MRL1, MRL7, MRLK, MRN1, MRPL11, MS2, MSI1, MSL2, MSL4, MSL6, MSL9, MSP2, MSR1, MSRB3, MSRB4, MSRB5, MSRB7, MSRB8, MSS1, MSS3, MT1B, MT1C,
MT2B, MTM1, MTM2, MTN1, MTPA1, MTPB1, MTR4, MUB1, MUG1, MUM2, MUM4, MUR1, MUR3, MUS81, MVP1, MYA1, MYB100, MYB101, MYB107, MYB108, MYB109, MYB110, MYB111, MYB112, MYB115,
MYB119, MYB12, MYB120, MYB121, MYB13, MYB14, MYB15, MYB16, MYB17, MYB19, MYB20, MYB22, MYB25, MYB26, MYB28, MYB29, MYB3, MYB30, MYB305, MYB31, MYB32, MYB33, MYB34, MYB36, MYB39,
MYB3R-5, MYB3R2, MYB4, MYB40, MYB41, MYB45, MYB46, MYB47, MYB48, MYB49, MYB5, MYB50, MYB51, MYB55, MYB59, MYB6, MYB60, MYB61, MYB62, MYB64, MYB67, MYB68, MYB7, MYB70, MYB72,
MYB74, MYB76, MYB77, MYB79, MYB81, MYB83, MYB84, MYB86, MYB89, MYB9, MYB92, MYB94, MYB96, MYB98, MYBC1, MYBR1, MYC3, MYR1, MYR2, NAC006, NAC007, NAC010, NAC011, NAC012, NAC014,
NAC015, NAC016, NAC019, NAC020, NAC023, NAC024, NAC028, NAC032, NAC036, NAC038, NAC041, NAC042, NAC045, NAC046, NAC047, NAC048, NAC050, NAC052, NAC053, NAC057, NAC058, NAC062, NAC063, NAC070, NAC071,
NAC073, NAC074, NAC075, NAC076, NAC077, NAC083, NAC085, NAC086, NAC090, NAC093, NAC094, NAC095, NAC096, NAC097, NAC099, NAC100, NAC101, NAC103, NAC2, NAC3, NAC6, NACA5, NAD-ME2, NADK2, NADP-ME1,
NADP-ME3, NADP-ME4, NAGK, NAGS1, NAGS2, NAI2, NAK, NAKR1, NAKR3, NANA, NAP, NAP12, NAP1;1, NAP1;3, NAP1;4, NAP7, NAPRT2, NAR1, NARA5, NAS1, NAT12, NAT7, NATA1, NBP35, NBR1,
NCBP, NCED2, NCED3, NCED4, NCED6, NCED9, NCRK, NCS1, NDA2, NDB1, NDB2, NDB3, NDB4, NDC1, NDF5, NdhL, NdhM, NdhO, NDP1, NDR1, NEET, NEF1, NEK2, NEK5, NEK6,
Nek7, NERD, NET1A, NET1C, NET1D, NET2B, NET2C, NET3A, NET3C, NET4A, NET4B, NF-YA10, NF-YA3, NF-YA4, NF-YA6, NF-YA7, NF-YA8, NF-YA9, NF-YB5, NF-YB8, NF-YC5, NF-YC8, NFD3, NFD4, NFS1,
NFU5, NFXL1, NFXL2, NG1, NGA2, NGA4, NHD1, NHL1, NHL12, NHL2, NHL25, NHL8, NHO1, NHX1, NHX6, NIA1, NIA2, NiaP, NIC1, NIC2, NIC3, NIG, NIH, NIK3, NIMIN1,
NIP1, NIP2, NIP2;1, NIP3;1, NIP4;1, NIP5;1, NIP6;1, NIT1, NIT2, NIT3, NIT4, NLA, NLM1, NMNAT, NMT2, NOA1, NodGS, NOF1, NOV, NOXY38, NP1, NPC2, NPC3, NPC4, NPGR1,
NPGR2, NPH3, NPL41, NPQ4, NPQ6, NPQ7, NPR3, NPR4, NPY3, NPY4, NPY5, NQR, NRAMP2, NRAMP3, NRAMP6, NRP1, NRPA2, NRPB1, NRPB10, NRPB11, NRPB3, NRPB4, NRPB5, NRPB6B, NRPC1,
NRPC2, NRPD1A, NRPD1B, NRPD4, NRPD7, NRPE3B, NRPE5, NRS/ER, NRT1.1, NRT1.5, NRT1.6, NRT1.8, NRT1:2, NRT2.2, NRT2.3, NRT2.5, NRT2.6, NSH3, NSH4, NSH5, NSP1, NSP2, NSP4, NST1, NTL,
NTMC2T4, NTMC2T6.2, NTRC, NTT, NUA, NUC, NUC-L1, NUC-L2, NUDT11, NUDT12, NUDT2, NUDT4, NUDT6, NUDT8, NUDT9, NUDX13, NUDX14, NUDX23, NVL, NYC1, NYE1, OBE2, OBF5, OBP1, OBP2,
OBP3, OBP4, OCP3, OCT1, OCT3, OCT5, OCT6, OEP16-1, OEP16-3, OFP1, OFP14, OFP17, OFP2, OFP3, OFP4, OFP5, OFP7, OFP9, OHP, OLEO1, OLEO3, OLEO4, OLI2, OMR1, OPR1,
OPS, OPT1, OPT2, OPT5, OPT6, OPT7, OPT8, OPT9, ORC1B, ORC2, ORC4, ORC5, ORC6, ORG1, ORP1A, ORP1B, ORP1D, ORP2B, ORP3C, OSH1, OSM34, OTC, OTP51, OTP81, OTP82,
OTP85, OVA4, OVA6, OXA1, OXS3, OZF1, OZF2, OZS1, P1R1, P1R3, p24beta2, p24delta5, P4H13, PA2, PA200, PAA2, PAB1, PAB2, PAB3, PAB5, PAB7, PAC, PAC1, PAD3, PAD4,
PAE1, PAE2, PAH1, PAI3, PAL1, PAL3, PAL4, PAM1, PANC, PAO1, PAO5, PAP1, PAP10, PAP13, PAP14, PAP15, PAP16, PAP17, PAP22, PAP25, PAP26, PAP28, PAP29, PAP6, PAP7,
PAP8, PAP85, PAP9, PAPS1, PAPS3, PAR1, PAR2, PARG2, PARP1, PARP2, PARVUS, PAS1, PAT1, PAT2, PATL1, PATL2, PBA1, PBCP, PBL1, PBP1, PC-MYB1, PCAP1, PCB2, PCFS4, PCK1,
PCK2, PCME, PCN, PCR11, PCS1, PD1, PDAT, PDC2, PDC3, PDCB3, PDCB4, PDE149, pde194, PDE247, PDE318, PDE320, PDE327, PDE329, PDE331, PDE337, PDE345, PDF1.2, PDF1.2c, PDF1.4, PDF1.5,
PDF1A, PDF2, PDH-E1 ALPHA, PDIL1-3, PDK, PDK1, PDLP2, PDLP3, PDLP4, PDLP7, PDR2, PDV1, PDV2, PDX1.2, PECT1, PEI1, PEL1, PEL3, PELPK2, PEN2, PEN3, PEP7, PER64, PERK10, PERK11,
PERK14, PERK15, PERK5, PERK6, PERK7, PERK8, PERK9, PES2, PETC, PEX11A, PEX11B, PEX11C, PEX3, PEX3-1, PEX4, PEX5, PEX7, PFC1, PFD3, PFD6, PFK2, PFK5, PFK6, PFK7, PFL,
PFS2, PGK1, PGL1, PGL5, PGM, PGM2, PGM3, PGP1, PGP10, PGR7, PGSIP1, PGSIP2, PGSIP3, PGSIP4, PGSIP5, PGSIP6, PGSIP7, PGSIP8, PGY1, PHB, PHB1, PHB4, PHB5, PHL1, PHO1,
PHO1;H1, PHOS32, PHOT1, Phox3, PHR1, PHR2, PHS1, PHT1;2, PHT1;4, PHT1;6, PHT1;7, PHT1;9, PHT2;1, PHT3;2, PHT4;2, PHV, PHYB, PHYD, PHYE, PHYLLO, PI, PI-4KBETA2, PI4K GAMMA 7, PIA1, PIF3,
PIF4, PIFI, PIL2, PIL5, PIN1, PIN3, PIN7, PIN8, PIP, PIP1;5, PIP1B, PIP2;4, PIP2;5, PIP3, PIP5K1, PIP5K5, PIP5K9, PIR121, PIRL1, PIRL2, PIRL9, PIS1, PIS2, PK3, PKDM7D,
PKP-ALPHA, PKP-BETA1, PKp3, PKR2, PKS2, PKT4, PLA-I{beta]2, PLA-I{gamma}1, PLA2-ALPHA, PLA2-DELTA, PLA2-GAMMA, PLAT1, PLAT3, PLC1, PLC8, PLDALPHA3, PLDBETA2, PLDDELTA, PLDEPSILON, PLDGAMMA1, PLDGAMMA2, PLDGAMMA3, PLDP1, PLDP2, PLE,
PLIM2b, PLIM2c, PLL1, PLL2, PLL3, PLL4, PLL5, PLP3b, PLP4, PLP5, PLP6, PLP8, PLP9, PLR1, Plsp2A, PLT1, PLT2, PMAT1, PMAT2, PMD1, PMD2, PMDH1, PME1, PME2, PME5,
PME61, PMEAMT, PMEPCRA, PMI1, PMI2, PMSR4, PMT1, PMT2, PMT6, PMZ, PNG1, PNP-A, PnsB1, PnsB2, PnsB5, PnsL1, PnsL2, PNT1, POD1, POK, POK2, POLA2, POLA3, POLD4, POLGAMMA1,
POLGAMMA2, POLH, POP2, POP4, PORA, PORB, PP2-A12, PP2-A2, PP2-A7, PP2-A8, PP2-B1, PP2-B10, PP2-B11, PP2-B12, PP2-B15, PP2-B2, PP2-B4, PP2-B5, PP2-B8, PP2A-1, PP2A-3, PP2A-4, PP2C5, PP2C52, PP2CG1,
PPa1, PPa2, PPa3, PPa5, PPC3, PPC4, PPD5, PPD6, PPDK, PPK1, PPOX, PPR2, PPR40, PPT1, PPT2, PPX1, PR1, PR5, PR5K, PRA1.A3, PRA1.B2, PRA1.B3, PRA1.B6, PRA1.F1, PRA1.G2,
PRA7, PRA8, PRAF1, PRD1, PRE5, PREP1, PREP2, PRF3, PRK3, PRK5, PRK6, PRL1, PRMT10, PRMT11, PRMT6, PRMT7, PRN, PROPEP5, PRORP1, PROT1, ProT3, PRP40A, PRP40C, PRPS20, PRR1,
PRR5, PRR9, PRS, Prx37, PRX52, PRXCA, PRXCB, PS1, PS2, PSAD-1, PSAG, PSAH-1, PSAH2, PSAL, PSAT, PSB27, PSBO1, PSBO2, PSBP-1, PSBP-2, PSBQ-2, PSBTN, PSBX, PSBY, PSD2,
PSD3, PSI-P, PSK4, PSK6, PSKR2, PSL4, PSRP3/1, PSRP4, PSY1R, PTAC13, PTAC16, PTAC17, PTAC4, PTAC6, PTB1, PTB2, PTB3, PTEN1, PTF1, PTL, PTR1, PTR2, PTR3, PTR4, PTR5,
PTR6, PUB12, PUB14, PUB15, PUB18, PUB19, PUB22, PUB23, PUB24, PUB25, PUB26, PUB29, PUB4, PUB43, PUB45, PUB54, PUB9, PUM10, PUM11, PUM12, PUM13, PUM14, PUM15, PUM16, PUM17,
PUM2, PUM20, PUM21, PUM22, PUM4, PUM5, PUM7, PUM8, PUM9, PUP1, PUP11, PUP14, PUP15, PUP19, PUP2, PUP3, PUP5, PUP6, PUR4, PUR5, PUR7, PUX2, PUX3, PUX5, PWD,
PXMT1, PXN, PYD1, PYD4, PYE, PYK10, PYL10, PYL12, PYL2, PYL4, PYL7, PYR1, PYR6, PYRD, QKY, QRT1, QRT2, QS, QSOX2, QUA1, QWRF4, QWRF8, QWRF9, RA-5, RAB18,
RAB1A, RAB28, RAB7A, RAB8C, RABA1c, RABA1i, RABA2c, RABA2D, RABA4B, RABA4E, RABA5a, RABA5d, RABA5E, RABB1a, RABB1C, RABE1e, RABG1, RABG3A, RABG3B, RABG3c, RABH1c, RABH1d, RAC10, RAC2, RAC6,
RAD23C, RAD23D, RAD4, RAD5, RAD50, RAD51, RAD51B, RAD54, RAE1, RALF1, RALF23, RALFL15, RALFL17, RALFL19, RALFL22, RALFL24, RALFL26, RALFL3, RALFL32, RALFL33, RALFL34, RALFL4, RALFL5, RALFL7, RAN-1,
RAN1, RanBPM, RANGAP1, RANGAP2, RAP2.1, RAP2.10, RAP2.11, RAP2.2, RAP2.4, Rap2.6L, RAP2.7, RAPTOR1, RARE1, RAT5, RAV1, RAV2, RBCS1A, RBCS2B, RBE, RBK1, RBL1, RBL10, RBL13, RBL14, RBL4,
RBL5, RBL7, RBOH F, RBOHA, RBOHD, RBP45B, RBP47A, RBP47B, RBR1, RBX1, RCA, RCAR1, RCAR3, RCI2A, RCI2B, RCK, RCN1, RD20, RD22, RD26, RDM1, RDR1, RDR2, RECA1, RECA2,
RECQ4B, RECQI1, RecQl3, REF4, REF6, REM1, REM22, REME1, REP, RER1B, REV, REV3, RFC1, RFC3, RFNR2, RFO1, RFR1, RGA1, RGD3, RGE1, RGF2, RGF5, RGF6, RGL2, RGL3,
RGLG1, RGLG2, RGLG3, RGP2, RGP4, RGTA2, RGTB2, RGXT2, RGXT3, RH1, RH8, RHA1, RHA2A, RHA2B, RHA3B, RHD1, RHD2, RHD4, RHD6, RHF2A, RHL1, RHL41, RHM1, RHON1, RHS12,
RHS13, RHS18, RHS19, RHS6, RIC10, RIC2, RIC3, RIC4, RIC5, RIE1, RIF10, RIK, RIN1, RING, RING1A, RIP2, RIP3, RIP4, RIP5, RIPK, RK2, RK3, RKD1, RKD2, RKD3,
RKD4, RKF1, RKF2, RKL1, RL4, RL5, RL6, RLK, RLK1, RLK4, RLM1, RLM3, RLP1, RLP11, RLP12, RLP2, RLP20, RLP21, RLP22, RLP26, RLP27, RLP29, RLP3, RLP31, RLP34,
RLP35, RLP36, RLP43, RLP48, RLP49, RLP5, RLP53, RLP54, RLP55, RLP7, RLP9, RMA1, RMF, RNEE/G, RNR1, RNR2A, RNS1, RNS3, ROC4, ROD1, ROF1, ROP1, ROP10, ROP2, ROP9,
ROPGAP3, ROPGEF10, ROPGEF11, ROPGEF13, ROPGEF2, ROPGEF3, ROPGEF4, ROPGEF5, ROPGEF6, ROPGEF7, ROPGEF8, ROPGEF9, ROS3, ROT3, ROT4, ROXY2, RPA, RPA1A, RPA2, RPA32B, RPA70C, RPC14, RPD1, RPI2, RPK1,
RPK2, RPL15, RPL16B, RPL21C, RPL23AA, RPL27AB, RPL34, RPL9, RPM1, RPN10, RPN12b, RPN13, RPN1A, RPN1B, RPP13, RPP27, RPP5, RPS1, RPS15, rps15ae, RPS17, RPS19, RPS2, RPS4, RPS5B,
RPT2, RR10, RR14, RR16, RR17, RR18, RR19, RR2, RR20, RR3, RRA1, RRA2, RRA3, RRC1, RRP4, RRP45a, RS2Z32, RS3, RS31a, RSH1, RSH2, RSH3, RSH4, RSL1, RSL2,
RST1, RSW10, RSW3, RSY3, RSZ21, RSZ22, RSZ22a, RTFL1, RTFL10, RTFL11, RTFL12, RTFL15, RTFL16, RTFL18, RTFL19, RTFL20, RTFL21, RTFL22, RTFL4, RTFL8, RTFL9, RTL1, RTL2, RTL3, RTM2,
RTNLB13, RTNLB3, RUB1, RUB3, RUG1, RUG3, RUL1, RUP1, RUP2, RUS1, RUS4, RUS5, RUS6, RVE1, RVE2, RVE8, RWA1, RWA2, RWA4, RWP1, RXF12, RXF26, RXW8, S1P, S6K2,
SAB, SAC3A, SAC3B, SAC51, SAC8, SAC9, SADHU2-1, SADHU3-2, Sadhu4-2, SAE2, SAG101, SAG13, SAG29, SAL2, SAM-2, SAMC1, SAMDC, SAP10, SAP18, SAP7, SAR1, SARA1A, SARD1, SARK, SAUR15,
SAUR19, SAUR20, SAUR21, SAUR24, SAUR26, SAUR36, SAUR75, SAUR9, SBE2.2, SBH2, SBP1, SBP3, SBPASE, SBT1.3, SBT3.12, SBT3.3, SBT4.12, SBT4.13, SBTI1.1, SC35, SCAMP3, SCAMP4, SCAR2, SCC3, SCE1,
SCI1, SCL1, SCL14, SCL21, SCL28, SCL30, SCL5, SCO1, SCP2, scpl10, scpl18, scpl20, scpl21, scpl23, scpl25, SCPL27, scpl29, scpl30, SCPL32, SCPL34, scpl39, scpl4, SCPL43, scpl44, scpl46,
scpl47, scpl5, SCPL51, scpl6, SCPL7, SCPL9, SCRL1, SCRL13, SCRL14, SCRL2, SCRL23, SCRL27, SCY1, SD1-13, SDD1, SDE3, SDF2, SDG16, SDG21, SDG29, SDG35, SDG38, SDG40, SDH1-2, SDH2-1,
SDH2-2, SDH4, SDN1, SDN3, SDP1-LIKE, SDP6, SDR2, SDR3, SDT, SEC, SEC10, SEC15A, SEC15B, SEC1B, SEC3A, SEC5B, SEC6, SECE1, SEF, SEH1H, SEOa, SEOR1, SEP2, SERAT1;1, SERAT2;1,
SERAT2;2, SERK2, SERK5, SERPIN1, SESA4, SEU, SEX1, SFC, SFGH, SFP1, SFR2, SGB1, SGP1, SGR4, SGR9, SHB1, SHH1, SHM3, SHN1, SHOC1, SHOT1, SHP1, SHR, SHS1, SHT,
SHV2, SHW1, SHY2, SIAR1, SIB1, SIEL, SIG4, SIGA, SIK1, SIM, SIP1, SIP1;2, SIP2, SIP3, SIP4, SIS, SIS3, SK10, SK13, SK15, SK19, SK2, SK20, SK21, SK42,
SK5, SK6, SK7, SK9, SKdZeta, SKIP1, SKIP3, SKIP4, SKIP6, SKOR, SKP2B, sks10, sks11, sks12, sks14, sks15, sks16, sks18, sks3, sks4, sks5, SKS6, sks7, sks8, sks9,
SKU5, SLAH1, SLAH2, SLAH3, SLAH4, SLD1, SLO1, SLY2, SMAP1, SMAP2, SMB, SMC3, SMC6A, SMG7, SMO1-1, SMO2-1, SMO2-2, SMP1, SMP2, SMT3, SMU2, SNAP33, SNC1, SNF7.2, SNG1,
SNL1, SNL2, SNL3, SNL4, SNL6, SNOR108, SNRK2-8, SNRK2.3, SNRK2.5, SNX1, SNX2b, SNZ, SOB3, SOBIR1, SOG1, SON1, SOS1, SOS2, SOS3, SOT17, SOT18, SOT7, SP1L3, SP1L5, SPA2,
SPA3, SPA4, SPDS3, SPHK2, SPI, SPIK, SPK1, SPL1, SPL14, SPL15, SPL2, SPL3, SPL4, SPL5, SPL7, SPL9, SPO11-2, SPP, SPP1, SPPA, SPPL1, SPPL2, SPPL5, SPR1, SPS1F,
SPS2F, SPS3F, SPT, SPX1, SPX2, SQD1, SQE2, SQE3, SQP1, SQS2, SR, SR1, SR30, SR34a, SRC2, SRD2, SRF4, SRF5, SRF6, SRF8, SRFR1, SRO1, SRO2, SRO3, SRO4,
SRP2, SRS, SRS2, SRS5, SRS6, SRS7, SRX, SS2, SS3, SSI2, SSL1, ST2A, ST4A, ST4C, STE1, STE14A, STH, STK, STM, STN7, STO, STP11, STP14, STP2, STP4,
STP6, STRS1, STRS2, STS, STT3B, STY1, STY17, STY46, STZ, SUB, SUB1, SUC1, SUC2, SUC9, SUE4, SULA, SULTR1;2, SULTR1;3, SULTR2;1, SULTR3;2, SULTR3;4, SULTR3;5, SULTR4;1, SUMO2, SUMO3,
SUN2, SUR1, SUS1, SUS2, SUS3, SUS4, SUS6, SUT2, SUVH1, SUVH7, SUVH9, SUVR2, SUVR5, SVB, SVL2, SVL4, SVL5, SVR7, SWA1, SWEET10, SWEET12, SWEET13, SWEET14, SWEET7, SWEET8,
SWEET9, SWEETIE, SWI3C, SWN, SWP, SYD, SYN3, SYNC1, SYNC3, SYP112, SYP123, SYP124, SYP125, SYP131, SYP132, SYP31, SYP52, SYP61, SYP72, SYP73, SYTB, SYTD, SZF1, TAC1, TAF11,
TAF11b, TAF13, TAF14, TAF15b, TAF2, TAF4, TAF7, TAFII15, TAFII21, TAG1, TAP38, TAR1, TAR2, TAS1C, TAS2, TAT3, TAT7, TBL10, TBL11, TBL16, TBL18, TBL19, TBL2, TBL22, TBL25,
TBL26, TBL27, TBL28, TBL3, TBL31, TBL34, TBL37, TBL38, TBL4, TBL41, TBL42, TBL43, TBL45, TBL5, TBL9, TBP1, TCH3, TCH4, TCL2, TCP10, TCP11, TCP12, TCP14, TCP15, TCP16,
TCP20, TCP24, TCP3, TCP4, TCP5, TCP8, TCP9, TCX2, TDR1, TED3, TEJ, TEL1, TEM1, TERT, TES, TET12, TET13, TET14, TET3, TET6, TET7, TET8, TET9, TEX1, TFIIB,
TFL2, TGA10, TGA3, TGA6, TGA7, TGA9, TGG1, TGG2, TH1, TH8, TH9, THA1, THA2, THH1, THI2.1, THI2.2, THO2, THO5, THO7, THY-1, TIC, Tic20-I, Tic20-IV, TIF3C2, TIFY7,
TIFY8, TIL, TIL1, TIL2, TIM, TIM13, TIM17-1, TIM44-1, TIM50, TINY2, TIP, TIP1;3, TIP2, TIP2;3, TIP4;1, TIP5;1, TIR1, TK1a, TK1b, TKL, TKPR2, TL29, TLP1, TLP5, TLP9,
TMAC2, TMK1, TMKL1, TMM, TMN1, TMN6, TMN7, TMT2, TMT3, TO2, TOC132, TOC159, TOC33, TOC75-I, TOC75-III, Toc90, TOE2, TOM20-2, TOM22-I, TOM6, TON1A, TON1B, TOP1BETA, TOP6B, TOPP3,
TOPP6, TOPP8, TOPP9, TOR, TPC1, TPI, TPK1, TPK4, TPL, TPP, TPP2, TPPB, TPPC, TPPD, TPPF, TPPG, TPPH, TPPI, TPPJ, TPR1, TPR12, TPR13, TPR14, TPR16, TPR4,
TPR9, TPS02, TPS04, TPS1, TPS10, TPS11, TPS12, TPS2, TPS21, TPS3, TPS8, TPS9, TPST, TPX2, TRA2, TRANS11, TRB1, TRE1, TRFL10, TRFL2, TRFL3, TRFL4, TRFL5, TRFL9, TRIP-1,
TRM10, TRM11, TRM14, TRM15, TRM17, TRM19, TRM21, TRM24, TRM25, TRM26, TRM28, TRM3, TRM30, TRM33, TRM4, TRM5, TRM7, TRM9, TRN1, TRN2, TRP1, TRS120, TRX z, TRXF2, TRZ3,
TRZ4, TS1, TSA1, TSB1, TSBtype2, TSC10B, TSL, TSO1, TSO2, TSPO, TT10, TT12, TT4, TT5, TT7, TTA1, TTA2, TTG1, TTG2, TTL1, TTL2, TTL3, TTL4, TTN1, TTN5,
TTN7, TTN8, TTN9, TUA2, TUA4, TUB1, TUB2, TUB3, TUB4, TUB5, TUB6, TUB7, TUB8, TXND9, TY1, TZP, U1-70K, U1A, U2.2, U3D, U6-26, U6-29, U60.2F, UAP56a, UBA1,
UBC1, UBC10, UBC16, UBC17, UBC20, UBC23, UBC26, UBC29, UBC30, UBC33, UBC34, UBC35, UBC36, UBC37, UBC5, UBC6, UBC9, UBP11, UBP12, UBP13, UBP14, UBP17, UBP18, UBP1A, UBP1B,
UBP20, UBP22, UBP23, UBP25, UBP3, UBP5, UBP7, UBQ10, UBQ12, UBQ13, UBQ14, UBQ8, UBQ9, UCC1, UCC2, UCC3, UCH1, UCN, UCNL, UCP2, UCP3, UDG4, UF3GT, UFD1, UGD1,
UGD2, UGD3, UGE2, UGE3, UGE5, UGP1, UGP2, UGT71B5, UGT71B8, UGT71C2, UGT71C3, UGT71C4, UGT71D1, UGT72E1, UGT73B1, UGT73B2, UGT73B4, UGT73B5, UGT73C1, UGT73C2, UGT73C6, UGT73C7, UGT73D1, UGT74E2, UGT74F1,
UGT74F2, UGT75B1, UGT75B2, UGT76B1, UGT76C1, UGT76C2, UGT76D1, UGT76E1, UGT76E12, UGT76E2, UGT78D1, UGT78D3, UGT84A2, UGT84A3, UGT84A4, UGT84B1, UGT84B2, UGT85A2, UGT85A3, UGT85A4, UGT87A2, UKL2, UKL4, UKL5, ULI3,
ULP1A, ULP1D, ULT1, ULT2, UMAMIT13, UMAMIT14, UMAMIT15, UMAMIT16-psi, UMAMIT19, UMAMIT2, UMAMIT22, UMAMIT23, UMAMIT25, UMAMIT29, UMAMIT30, UMAMIT32, UMAMIT34, UMAMIT35, UMAMIT36, UMAMIT37, UMAMIT4, UMAMIT42, UMAMIT43-psi, UMAMIT46, UMAMIT47,
UMAMIT8, UNE1, UNE14, UNE17, UNE2, UNE5, UNE9, UPI, UPL2, UPL4, UPL5, UPL6, UPS4, URED, URH1, URH2, UTR1, UTR2, UTR3, UTR5, UTR6, UTr7, UVH1, UVH3, UVR3,
UVR8, UXS1, UXS3, UXS6, VAMP712, VAMP713, VAMP721, VAMP728, VAP27-1, VAR1, VATG3, VCR, VCS, VDAC1, VDAC4, VDD, VEL1, VEL2, VEP1, VFB2, VFB3, VGDH2, VGT1, VHA-A, VHA-A1,
VHA-A2, VHA-E2, VHP2;2, VIK, VIM1, VIM3, VIM4, VIM5, VIP1, VIP2, VIP4, VIT1, VLN2, VLN3, VND1, VND7, VOZ1, VP2, VPS2.1, VPS2.3, VPS20.1, VPS24.1, VPS24.2, VPS28-1, VPS28-2,
VPS35A, VPS37-1, VPS41, VPS46.2, VPS60.2, VPS9A, VRN1, VRN5, VSP1, VSR1, VSR2, VSR3, VSR6, VSR7, VTC2, WAG1, WAG2, WAK2, WAK3, WAK4, WAKL1, WAKL5, WAKL6, WAT1, WAVE5,
WAVH1, WDR55, WDR5a, WEE1, WES1, WHY1, WIH3, WIP2, WIT1, WLIM2a, WNK2, WNK3, WNK5, WOX1, WOX10, WOX11, WOX14, WOX2, WOX4, WPP1, WPP2, WPP3, WR3, WRI1, WRKY10,
WRKY11, WRKY12, WRKY15, WRKY17, WRKY18, WRKY2, WRKY20, WRKY21, WRKY22, WRKY23, WRKY25, WRKY26, WRKY27, WRKY29, WRKY3, WRKY30, WRKY31, WRKY32, WRKY33, WRKY39, WRKY4, WRKY40, WRKY42, WRKY45, WRKY46,
WRKY47, WRKY48, WRKY50, WRKY51, WRKY53, WRKY55, WRKY58, WRKY59, WRKY6, WRKY60, WRKY61, WRKY65, WRKY66, WRKY67, WRKY69, WRKY72, WRKY75, WRKY8, WRKY9, WRR4, WSIP2, WTF9, WUS, WVD2, XBAT31,
XBAT34, XBAT35, XCP2, XDH2, XEG113, XERO1, XI-I, XIA, XIB, XID, XIE, XIF, XIG, XIH, XIJ, XIK, XIP1, XLG2, XLG3, XND1, XPB1, XPL1, XPO1A, XPO1B, XRCC2,
XRN3, XRN4, XSP1, XT1, XTH10, XTH11, XTH12, XTH14, XTH15, XTH16, XTH17, XTH18, XTH20, XTH21, XTH24, XTH28, XTH3, XTH31, XTH32, XTH33, XTH7, XTH9, XTR6, XW6, XXT3,
XYP1, YAB2, YAB5, YKT61, YLS2, YLS5, YSL1, YSL2, YSL5, YSL6, YSL7, YUC1, YUC10, YUC11, YUC2, YUC3, YUC4, YUC5, YUC6, YUC7, YUC8, YUC9, ZAC, ZAT11, ZAT6,
ZAT7, ZCW7, ZF14, ZF2, ZF3, ZFN1, ZFN2, ZFN3, ZFP10, ZFP3, ZFP4, ZFP5, ZIFL1, ZIP1, ZIP10, ZIP11, ZIP3, ZIP4, ZIP5, ZIP6, ZIP7, ZIP8, ZPR4, ZR3, ZTL,
ZW18, ZW2, ZW9
